mitochondrial electron transport, ubiquinol to cytochrome c
Saccharomyces cerevisiae S288C, Gene Ontology annotations

The transfer of electrons from ubiquinol to cytochrome c that occurs during oxidative phosphorylation, mediated by the multisubunit enzyme known as complex III.

Identifier: GO:0006122
Parent terms: is a aerobic electron transport chain; part of mitochondrial ATP synthesis coupled electron transport
Aspect: biological process
Evidence codes: IBA biological aspect of ancestor; IDA direct assay; IEA electronic annotation; IMP mutant phenotype

Genes annotated directly (16):
- CYC7 (cytochrome c isoform 2): involved in, IDA PMID:7814361; IBA; IEA
- QCR10 (ubiquinol--cytochrome-c reductase subunit 10): involved in, IDA PMID:10764779; IMP PMID:8175712; IEA; IBA
- PSD1 (phosphatidylserine decarboxylase 1): involved in, IMP PMID:30926815
- QCR7 (ubiquinol--cytochrome-c reductase subunit 7): involved in, IDA PMID:10764779; IMP PMID:2540976; IEA; IBA
- QCR8 (ubiquinol--cytochrome-c reductase subunit 8): involved in, IDA PMID:10764779; IMP PMID:8394810; IEA; IBA
- BI4 (intron-encoded RNA maturase bI4): involved in, IBA
- QCR6 (ubiquinol--cytochrome-c reductase subunit 6): involved in, IDA PMID:10764779; IMP PMID:8288589; IBA
- COR1 (ubiquinol--cytochrome-c reductase subunit COR1): involved in, IDA PMID:10764779
- QCR2 (ubiquinol--cytochrome-c reductase subunit 2): involved in, IDA PMID:10764779; IDA PMID:3028797; IBA
- RIP1 (ubiquinol--cytochrome-c reductase catalytic subunit RIP1): involved in, IDA PMID:10764779; IDA PMID:3036836; IBA
- COB (cytochrome b): involved in, IDA PMID:10764779; IMP PMID:391561; IDA PMID:8031140; IBA
- BI3 (cytochrome b mRNA maturase bI3): involved in, IBA
- QCR9 (ubiquinol--cytochrome-c reductase subunit 9): involved in, IDA PMID:10764779; IMP PMID:1332881; IEA; IBA
- CYT1 (ubiquinol--cytochrome-c reductase catalytic subunit CYT1): involved in, IDA PMID:10764779; IMP PMID:11279090; IBA
- CYC1 (cytochrome c isoform 1): involved in, IDA PMID:7851399; IBA; IEA
- BI2 (cytochrome b mRNA maturase bI2): involved in, IBA

Complexes and other annotated entities (1):
- Mitochondrial respiratory chain complex III: involved in, IDA PMID:10764779
